Organism: Homo sapiens
Source: miEAA, miRTarBase mature

microRNAs (2):
hsa-miR-149-5p, hsa-miR-361-5p

microRNA set: ERAL1
